Organism: Homo sapiens
Source: Harmonizome dataset GeneRIF Biological Term Annotations
Set type: biological term
Association: gene-biological term associations from literature-supported statements describing functions of genes
Measurement: association by literature curation

Genes (59):
- MAPK1 (mitogen-activated protein kinase 1)
- TRPM2 (transient receptor potential cation channel subfamily M member 2)
- FASLG (Fas ligand)
- RHCG (Rh family C glycoprotein)
- CHM (CHM Rab escort protein)
- RHAG (Rh associated glycoprotein)
- ACP5 (acid phosphatase 5, tartrate resistant)
- ERBB3 (erb-b2 receptor tyrosine kinase 3)
- MCOLN1 (mucolipin TRP cation channel 1)
- ATP6V1B1 (ATPase H+ transporting V1 subunit B1)
- WFS1 (wolframin ER transmembrane glycoprotein)
- GRK2 (G protein-coupled receptor kinase 2)
- CRELD2 (CRELD disulfide isomerase 2)
- TYR (tyrosinase)
- LCN2 (lipocalin 2)
- ATP6V0C (ATPase H+ transporting V0 subunit c)
- BCL2 (BCL2 apoptosis regulator)
- VMA21 (vacuolar ATPase assembly factor VMA21)
- PNLIP (pancreatic lipase)
- HCAR2 (hydroxycarboxylic acid receptor 2)
- CTSD (cathepsin D)
- FLG (filaggrin)
- TRPM5 (transient receptor potential cation channel subfamily M member 5)
- TFRC (transferrin receptor)
- CLCN7 (Cl-/H+ antiporter 7)
- AXL (AXL receptor tyrosine kinase)
- ARR3 (arrestin 3)
- TLR3 (toll like receptor 3)
- DRAM1 (DNA damage regulated autophagy modulator 1)
- SLC9A7 (solute carrier family 9 member A7)
- SLC48A1 (solute carrier family 48 member 1)
- TARP (TCR gamma alternate reading frame protein)
- TNFSF10 (TNF superfamily member 10)
- CLCN4 (Cl-/H+ antiporter 4)
- ERBB2 (erb-b2 receptor tyrosine kinase 2)
- ABL1 (ABL proto-oncogene 1, non-receptor tyrosine kinase)
- GPR68 (G protein-coupled receptor 68)
- ATP6AP2 (ATPase H+ transporting accessory protein 2)
- PSEN1 (presenilin 1)
- MAP3K4 (mitogen-activated protein kinase kinase kinase 4)
- CA9 (carbonic anhydrase 9)
- MBP (myelin basic protein)
- CTSB (cathepsin B)
- AKT1 (AKT serine/threonine kinase 1)
- PLEKHM1 (pleckstrin homology and RUN domain containing M1)
- NLRP3 (NLR family pyrin domain containing 3)
- FAS (Fas cell surface death receptor)
- CCN2 (cellular communication network factor 2)
- CLCN5 (Cl-/H+ antiporter 5)
- AQP3 (aquaporin 3 (Gill blood group))
- CASP8 (caspase 8)
- ABCB1 (ATP binding cassette subfamily B member 1)
- SIRT3 (sirtuin 3)
- NCF1 (neutrophil cytosolic factor 1)
- GLUL (glutamate-ammonia ligase)
- CD1B (CD1b molecule)
- TRD (T cell receptor delta locus)
- CFTR (CF transmembrane conductance regulator)
- KCNQ1 (potassium voltage-gated channel subfamily Q member 1)

Set: acidification
Any process that reduces the internal pH of an organism, part of an organism or a cell, measured by the concentration of the hydrogen ion. (Gene Ontology, GO_0045851)
